Organism: Homo sapiens
Source: MSigDB 2026.2.Hs, GO biological process

Members (6):
PNOC DRD2 OPRL1 KIF1B PTEN DLGAP2

Set: GOBP_NEURON_NEURON_SYNAPTIC_TRANSMISSION
neuron-neuron synaptic transmission
Exact source: GO:0007270
